Organism: Homo sapiens
Source: Enrichr library Rare Diseases AutoRIF ARCHS4 Predictions
Set type: genes associated with a disease
Resource: https://amp.pharm.mssm.edu/geneshot/

Genes (200):
ABCD1, ACP2, ACP5, ACSL1, ADA2, ADORA2A, AMPD3, ANXA11, AP5B1, APOBR, ARAP1, ARHGAP31, ARHGEF11, ARHGEF2, ARRB2, BCL3, C1QA, C1QC, C3AR1, C5AR1, CAPG, CAPZB, CCR1, CCR5, CCRL2,
CD14, CD163, CD274, CD4, CD40, CD68, CEBPB, CH507-9B2.1, CHMP4B, CMKLR1, CREG1, CSF1R, CTSB, CTSD, CTSH, CTSS, CTSZ, CXCL16, CYBA, CYP27A1, CYTH1, CYTH4, DHX58, DRAM1, EFHD2,
EHBP1L1, EHD1, ELF4, ELL, EMILIN2, FCER1G, FCGRT, FERMT3, FLVCR2, FOLR2, FTL, FURIN, GAA, GAK, GBP2, GM2A, GNAI2, GPR84, GRAMD1A, GRINA, GRN, HCK, HCLS1, HELZ2, HLA-A,
HLA-DRB1, ICAM1, IER3, IFI30, IFNGR2, IL10RA, IL1RN, IRF5, IRF7, ITGAX, KCNQ1, KLF13, LACTB, LAMP1, LAP3, LAPTM5, LGALS9, LGMN, LILRB1, LILRB2, LILRB3, LILRB4, LILRB5, LITAF, MAN2B1,
MAP2K3, MAPKAPK2, METRNL, MGAT1, MMP19, MMP9, MOB3C, MSC, MVP, MYO1G, MYO9B, NCF2, NFKB1, NFKB2, NFKBIE, NINJ1, NPL, NR1H3, NUCB1, OGFR, OSCAR, PARP10, PARP12, PFKFB3, PIK3AP1,
PIK3R5, PILRA, PIM3, PLAUR, PLEKHM2, PLEKHO1, PLEKHO2, PML, PNPLA6, PPP1R18, PRKCD, PSAP, PTPN1, RAB20, RAB35, RAB5C, RAB7B, RAPGEF1, RASSF4, RELB, RHOG, RIN3, RIPK1, RNASE1, RNF19B,
RPS6KA1, SBNO2, SECTM1, SH3BP1, SIGLEC1, SIGLEC9, SIRPA, SLAMF7, SLC15A3, SLC2A6, SLC43A2, SOCS1, SOCS3, SPHK1, SPI1, SQOR, SRC, STAB1, STAT5A, STAT6, STK40, STX11, STXBP2, SUN2, TAP1,
TBC1D2B, TCIRG1, THEMIS2, TICAM1, TLR2, TMBIM1, TMEM127, TNFAIP2, TNFRSF14, TNFRSF1B, TNIP1, TOM1, TPP1, TRAF1, TRIM25, TYMP, TYROBP, UNC93B1, USF2, VASP, VAV1, VSIG4, WDR81, ZC3H12A, ZNF710

Gene set: Kimura disease
